Gene list: PC(22:5(7Z,10Z,13Z,16Z,19Z)/22:6(4Z,7Z,10Z,13Z,16Z,19Z))
Species: Homo sapiens
Database: Harmonizome dataset HMDB Metabolites of Enzymes
Link: http://www.hmdb.ca/metabolites/HMDB08715
Set type: metabolite
Association: protein-metabolite associations by manual literature curation
Measurement: association by literature curation

Genes (77):
- PCYT1B (phosphate cytidylyltransferase 1B, choline)
- LPCAT1 (lysophosphatidylcholine acyltransferase 1)
- PLA2G15 (phospholipase A2 group XV)
- ATP8A1 (ATPase phospholipid transporting 8A1)
- PLA2G4B (phospholipase A2 group IVB)
- PLSCR4 (phospholipid scramblase 4)
- PLA2G4F (phospholipase A2 group IVF)
- PLA2G4C (phospholipase A2 group IVC)
- PLA2G2E (phospholipase A2 group IIE)
- MOGAT2 (monoacylglycerol O-acyltransferase 2)
- APOA5 (apolipoprotein A5)
- CHPT1 (choline phosphotransferase 1)
- ARFGAP1 (ARF GTPase activating protein 1)
- PTDSS1 (phosphatidylserine synthase 1)
- CEPT1 (choline/ethanolamine phosphotransferase 1)
- PLA2G4E (phospholipase A2 group IVE)
- PCYT1A (phosphate cytidylyltransferase 1A, choline)
- PLCD3 (phospholipase C delta 3)
- ATP10B (ATPase phospholipid transporting 10B (putative))
- PLD2 (phospholipase D2)
- ABCB4 (ATP binding cassette subfamily B member 4)
- PLD1 (phospholipase D1)
- ATP8B2 (ATPase phospholipid transporting 8B2)
- PLA2G2C (phospholipase A2 group IIC)
- PLA2G4D (phospholipase A2 group IVD)
- CHKA (choline kinase alpha)
- ATP11C (ATPase phospholipid transporting 11C (ATP11C blood group))
- PLSCR2 (phospholipid scramblase 2)
- SCGB1A1 (secretoglobin family 1A member 1)
- BDH1 (3-hydroxybutyrate dehydrogenase 1)
- LRAT (lecithin retinol acyltransferase)
- SGMS2 (sphingomyelin synthase 2)
- PLA2G4A (phospholipase A2 group IVA)
- ATP8B1 (ATPase phospholipid transporting 8B1)
- PLA2G5 (phospholipase A2 group V)
- SGMS1 (sphingomyelin synthase 1)
- CLC (Charcot-Leyden crystal galectin)
- PITPNM1 (phosphatidylinositol transfer protein membrane associated 1)
- PLA2G10 (phospholipase A2 group X)
- PLA2G1B (phospholipase A2 group IB)
- PITPNM2 (phosphatidylinositol transfer protein membrane associated 2)
- PEMT (phosphatidylethanolamine N-methyltransferase)
- LYPLA2 (lysophospholipase 2)
- PEBP1 (phosphatidylethanolamine binding protein 1)
- PITPNB (phosphatidylinositol transfer protein beta)
- ATP10D (ATPase phospholipid transporting 10D (putative))
- PCTP (phosphatidylcholine transfer protein)
- PLB1 (phospholipase B1)
- PLA2G2A (phospholipase A2 group IIA)
- PLA2G3 (phospholipase A2 group III)
- PLD4 (phospholipase D family member 4)
- PITPNA (phosphatidylinositol transfer protein alpha)
- ATP8B4 (ATPase phospholipid transporting 8B4 (putative))
- PITPNM3 (PITPNM family member 3)
- LCAT (lecithin-cholesterol acyltransferase)
- PLA2G6 (phospholipase A2 group VI)
- PLD3 (phospholipase D family member 3)
- PLSCR3 (phospholipid scramblase 3)
- LPCAT2 (lysophosphatidylcholine acyltransferase 2)
- PLA2G12A (phospholipase A2 group XIIA)
- ATP8B3 (ATPase phospholipid transporting 8B3)
- PEBP4 (phosphatidylethanolamine binding protein 4)
- ATP11B (ATPase phospholipid transporting 11B (putative))
- PLTP (phospholipid transfer protein)
- ATP11A (ATPase phospholipid transporting 11A)
- ATP8A2 (ATPase phospholipid transporting 8A2)
- ATP10A (ATPase phospholipid transporting 10A (putative))
- PLSCR5 (phospholipid scramblase family member 5)
- PLA2G2F (phospholipase A2 group IIF)
- PLA2G2D (phospholipase A2 group IID)
- PLSCR1 (phospholipid scramblase 1)
- ATP9A (ATPase phospholipid transporting 9A)
- PLD6 (phospholipase D family member 6)
- PNPLA6 (patatin like domain 6, lysophospholipase)
- LPCAT3 (lysophosphatidylcholine acyltransferase 3)
- LYPLA1 (lysophospholipase 1)
- PLA2G12B (phospholipase A2 group XIIB)
